negative regulation of calcium-dependent cell-cell adhesion
Homo sapiens, Gene Ontology annotations

Any process that stops, prevents, or reduces the frequency, rate or extent of calcium-dependent cell-cell adhesion.

Identifier: GO:0046588
Synonyms: down regulation of calcium-dependent cell-cell adhesion; down-regulation of calcium-dependent cell-cell adhesion; downregulation of calcium-dependent cell-cell adhesion
Parent terms: is a negative regulation of cell-cell adhesion; is a regulation of calcium-dependent cell-cell adhesion
Regulates: negatively regulates calcium-dependent cell-cell adhesion
Aspect: biological process
Evidence codes: NAS non-traceable author statement

Genes annotated directly (1):
- FXYD5 (FXYD domain containing ion transport regulator 5): involved in, NAS PMID:11756660
